CAMK2N1 (Homo sapiens): relations recorded in curated interaction databases

CAMK2N1 interacts with CAMK2A (IntAct/BioGRID) [PMID 32707033]; CAMK2B (BioGRID) [PMID 36736316]; CAMK2D (IntAct/BioGRID) [PMID 32707033, 36736316]; CAMK2G (IntAct/BioGRID) [PMID 32707033, 36736316]; DDX39A (BioGRID) [PMID 32393512]; ELAVL1 (BioGRID) [PMID 19322201]; GRIN2B (HPRD) [PMID 12650977]; HNRNPL (BioGRID) [PMID 28611215].